Abnormal Vibrissa Morphology MP:0002098
Mus musculus, Enrichr library MGI Mammalian Phenotype Level 4 2024

Set type: genes associated with a phenotype
Resource: http://www.informatics.jax.org/

Genes (84):
- Zfp146 (zinc finger protein 146)
- Dele1 (DAP3 binding cell death enhancer 1)
- Clca1 (chloride channel accessory 1)
- Efnb1 (ephrin B1)
- Arap3 (ArfGAP with RhoGAP domain, ankyrin repeat and PH domain 3)
- Tspan13 (tetraspanin 13)
- St6galnac3 (ST6 (alpha-N-acetyl-neuraminyl-2,3-beta-galactosyl-1,3)-N-acetylgalactosaminide alpha-2,6-sialyltransferase 3)
- Ckb (creatine kinase, brain)
- Sox18 (SRY (sex determining region Y)-box 18)
- Sec63 (SEC63 homolog, protein translocation regulator)
- C11ORF24
- Abcb6 (ATP-binding cassette, sub-family B member 6)
- Loricrin (loricrin cornified envelope precursor protein)
- Hephl1 (hephaestin-like 1)
- Vamp3 (vesicle-associated membrane protein 3)
- Foxn1 (forkhead box N1)
- Tspan15 (tetraspanin 15)
- Otog (otogelin)
- Adamtsl4 (ADAMTS-like 4)
- Smarcd3 (SWI/SNF related BAF chromatin remodeling complex subunit D3)
- Spatc1 (spermatogenesis and centriole associated 1)
- Lrp4 (low density lipoprotein receptor-related protein 4)
- Furin (furin, paired basic amino acid cleaving enzyme)
- Gys2 (glycogen synthase 2)
- Alg8 (ALG8 alpha-1,3-glucosyltransferase)
- Stx6 (syntaxin 6)
- Padi3 (peptidyl arginine deiminase, type III)
- Krt25 (keratin 25)
- Dlx5 (distal-less homeobox 5)
- Slc52a3 (solute carrier protein family 52, member 3)
- Hr (Hr, lysine demethylase and nuclear receptor corepressor)
- Rhbdf2 (rhomboid 5 homolog 2)
- Dlx6 (distal-less homeobox 6)
- C8ORF44-SGK3
- Gsto2 (glutathione S-transferase omega 2)
- Actg2 (actin, gamma 2, smooth muscle, enteric)
- Trim39 (tripartite motif-containing 39)
- Mecp2 (methyl CpG binding protein 2)
- Ctso (cathepsin O)
- Pdzd8 (PDZ domain containing 8)
- Prss8 (serine protease 8 (prostasin))
- Crb2 (crumbs family member 2)
- Tgfa (transforming growth factor alpha)
- Krt75 (keratin 75)
- Trappc9 (trafficking protein particle complex 9)
- Fst (follistatin)
- Ptbp2 (polypyrimidine tract binding protein 2)
- Acadsb (acyl-Coenzyme A dehydrogenase, short/branched chain)
- Adam17 (a disintegrin and metallopeptidase domain 17)
- Spink5 (serine peptidase inhibitor, Kazal type 5)
- Acadm (acyl-Coenzyme A dehydrogenase, medium chain)
- Krt27 (keratin 27)
- Clrn1 (clarin 1)
- Egfr (epidermal growth factor receptor)
- Pigl (phosphatidylinositol glycan anchor biosynthesis, class L)
- Gpr150 (G protein-coupled receptor 150)
- Tubgcp4 (tubulin, gamma complex component 4)
- Tmem106b (transmembrane protein 106B)
- Gtpbp10 (GTP-binding protein 10 (putative))
- Zcchc17 (zinc finger, CCHC domain containing 17)
- Bap1 (Brca1 associated protein 1)
- Gp6 (glycoprotein 6 platelet)
- Gata3 (GATA binding protein 3)
- Krt71 (keratin 71)
- Tuft1 (tuftelin 1)
- Rab1a (RAB1A, member RAS oncogene family)
- Chst8 (carbohydrate sulfotransferase 8)
- Enpp1 (ectonucleotide pyrophosphatase/phosphodiesterase 1)
- Abca8b (ATP-binding cassette, sub-family A member 8b)
- Atp2b1 (ATPase, Ca++ transporting, plasma membrane 1)
- Ovol1 (ovo like zinc finger 1)
- Anxa6 (annexin A6)
- Tgm3 (transglutaminase 3, E polypeptide)
- Lbr (lamin B receptor)
- Icam5 (intercellular adhesion molecule 5, telencephalin)
- Atp7a (ATPase, copper transporting, alpha polypeptide)
- Bmp7 (bone morphogenetic protein 7)
- Rspo1 (R-spondin 1)
- Gli3 (GLI-Kruppel family member GLI3)
- Kitl (kit ligand)
- Anks4b (ankyrin repeat and sterile alpha motif domain containing 4B)
- Mocs2 (molybdenum cofactor synthesis 2)
- Ripk4 (receptor-interacting serine-threonine kinase 4)
- Apmap (adipocyte plasma membrane associated protein)
